Organism: Homo sapiens
Source: Harmonizome dataset HMDB Metabolites of Enzymes
Set type: metabolite
Association: protein-metabolite associations by manual literature curation
Measurement: association by literature curation

Genes (34):
- APOB (apolipoprotein B)
- CD36 (CD36 molecule (CD36 blood group))
- LIPC (lipase C, hepatic type)
- LPL (lipoprotein lipase)
- CPT1A (carnitine palmitoyltransferase 1A)
- CEL (carboxyl ester lipase)
- P4HB (prolyl 4-hydroxylase subunit beta)
- PNLIPRP2 (pancreatic lipase related protein 2 (gene/pseudogene))
- PNLIPRP1 (pancreatic lipase related protein 1)
- CES1 (carboxylesterase 1)
- APOA4 (apolipoprotein A4)
- MOGAT3 (monoacylglycerol O-acyltransferase 3)
- LIPF (lipase F, gastric type)
- PNPLA3 (patatin like domain 3, 1-acylglycerol-3-phosphate O-acyltransferase)
- MOGAT1 (monoacylglycerol O-acyltransferase 1)
- PLB1 (phospholipase B1)
- LIPG (lipase G, endothelial type)
- APOA1 (apolipoprotein A1)
- PNLIP (pancreatic lipase)
- CETP (cholesteryl ester transfer protein)
- LIPE (lipase E, hormone sensitive type)
- DGAT2 (diacylglycerol O-acyltransferase 2)
- SLC27A1 (solute carrier family 27 member 1)
- APOA5 (apolipoprotein A5)
- PNPLA4 (patatin like domain 4, phospholipase and triacylglycerol lipase)
- MTTP (microsomal triglyceride transfer protein)
- APOC3 (apolipoprotein C3)
- CPT1B (carnitine palmitoyltransferase 1B)
- LIPA (lipase A, lysosomal acid type)
- MOGAT2 (monoacylglycerol O-acyltransferase 2)
- CPT2 (carnitine palmitoyltransferase 2)
- DGAT1 (diacylglycerol O-acyltransferase 1)
- MGLL (monoglyceride lipase)
- APOE (apolipoprotein E)

Gene set: TG(22:0/20:4(5Z,8Z,11Z,14Z)/20:4(5Z,8Z,11Z,14Z))
Link: http://www.hmdb.ca/metabolites/HMDB46745
